# vestibular

Organism: Homo sapiens
Source: Harmonizome dataset GeneRIF Biological Term Annotations
Set type: biological term
Association: gene-biological term associations from literature-supported statements describing functions of genes
Measurement: association by literature curation

Genes (56):
- ABR (ABR activator of RhoGEF and GTPase)
- AQP1 (aquaporin 1 (Colton blood group))
- AQP4 (aquaporin 4)
- AQP6 (aquaporin 6)
- ATP6V0A4 (ATPase H+ transporting V0 subunit a4)
- ATP6V1B1 (ATPase H+ transporting V1 subunit B1)
- BDNF (brain derived neurotrophic factor)
- BRAF (B-Raf proto-oncogene, serine/threonine kinase)
- CALB2 (calbindin 2)
- CAV1 (caveolin 1)
- CCND1 (cyclin D1)
- CD44 (CD44 molecule (IN blood group))
- CDH1 (cadherin 1)
- CDKN1A (cyclin dependent kinase inhibitor 1A)
- COCH (cochlin)
- CRYM (crystallin mu)
- CTBP2 (C-terminal binding protein 2)
- DEFA1 (defensin alpha 1)
- EGFR (epidermal growth factor receptor)
- ERBB2 (erb-b2 receptor tyrosine kinase 2)
- ESPN (espin)
- ESR1 (estrogen receptor 1)
- FOXI1 (forkhead box I1)
- GJB2 (gap junction protein beta 2)
- GPHN (gephyrin)
- GSTP1 (glutathione S-transferase pi 1)
- GSTZ1 (glutathione S-transferase zeta 1)
- HMX2 (H6 family homeobox 2)
- HMX3 (H6 family homeobox 3)
- HRAS (HRas proto-oncogene, GTPase)
- KCNJ10 (potassium inwardly rectifying channel subfamily J member 10)
- KIT (KIT proto-oncogene, receptor tyrosine kinase)
- KRAS (KRas proto-oncogene, GTPase)
- MAPK8 (mitogen-activated protein kinase 8)
- MET (MET proto-oncogene, receptor tyrosine kinase)
- MIR21 (microRNA 21)
- MYO1B (myosin IB)
- MYO7A (myosin VIIA)
- NF2 (NF2, moesin-ezrin-radixin like (MERLIN) tumor suppressor)
- NOS3 (nitric oxide synthase 3)
- NR4A2 (nuclear receptor subfamily 4 group A member 2)
- OPA1 (OPA1 mitochondrial dynamin like GTPase)
- OTOG (otogelin)
- OTOGL (otogelin like)
- PCDH15 (protocadherin related 15)
- PDGFRA (platelet derived growth factor receptor alpha)
- PIK3CA (phosphatidylinositol-4,5-bisphosphate 3-kinase catalytic subunit alpha)
- PJVK (pejvakin)
- POU4F3 (POU class 4 homeobox 3)
- PTPRQ (protein tyrosine phosphatase receptor type Q)
- RASSF1 (Ras association domain family member 1)
- RB1 (RB transcriptional corepressor 1)
- SIX1 (SIX homeobox 1)
- SLC26A4 (solute carrier family 26 member 4)
- THBD (thrombomodulin)
- TP53 (tumor protein p53)
